Organism: Gallus gallus
Source: Gene Ontology annotations
Aspect: biological process
Evidence codes: IEA electronic annotation

Genes annotated directly (1):
- ITPA (inosine triphosphatase): involved in, IEA

Further genes annotated to more specific terms (3):
- SAMHD1 (SAM and HD domain containing deoxynucleoside triphosphate triphosphohydrolase 1)
- DUT (deoxyuridine triphosphatase)
- NUDT15 (nudix hydrolase 15)

GO term: deoxyribonucleoside triphosphate catabolic process
The chemical reactions and pathways resulting in the breakdown of a deoxyribonucleoside triphosphate, a compound consisting of a nucleobase linked to a deoxyribose sugar esterified with triphosphate on the sugar.
Identifier: GO:0009204
Synonyms: deoxyribonucleoside triphosphate breakdown; deoxyribonucleoside triphosphate catabolism; deoxyribonucleoside triphosphate degradation
Parent terms: is a nucleotide catabolic process; is a deoxyribonucleoside triphosphate metabolic process; is a deoxyribose phosphate catabolic process
Child terms with annotated genes: dGTP catabolic process (2); dATP catabolic process (1); dUTP catabolic process (1)
